Curated Gene Ontology annotations of one organism
Evidence codes: EXP inferred from experiment

extracellular region (cellular component, GO:0005576)
- P59850 (Hongotoxin-4): located in, EXP PMID:9446567
- P59849 (Potassium channel toxin alpha-KTx 2.6): located in, EXP PMID:9446567
- P59847 (Potassium channel toxin alpha-KTx 2.5): located in, EXP PMID:9446567
- P59851 (Hongotoxin-5): located in, EXP PMID:9446567

Organism: Centruroides limbatus
